Organism: Homo sapiens
Source: Harmonizome dataset PFOCR Pathway Figure Associations 2023
Set type: pathway

Genes (8):
- CD14 (CD14 molecule)
- IRF3 (interferon regulatory factor 3)
- IRF7 (interferon regulatory factor 7)
- MAL (mal, T cell differentiation protein (MAL blood group))
- MYD88 (MYD88 innate immune signal transduction adaptor)
- TLR4 (toll like receptor 4)
- TRAF3 (TNF receptor associated factor 3)
- TRAF6 (TNF receptor associated factor 6)

Gene list: PMC2469272__F2
LPS signaling [modified from O'Neill and Bowie () with permission] (Pathway Figure Optical Character Recognition, )
Study: PMC2469272
Link: https://pfocr.wikipathways.org/figures/PMC2469272__F2.html
